ZNF462
Homo sapiens, miEAA, miRTarBase mature

microRNAs (5):
hsa-miR-129-5p, hsa-miR-186-3p, hsa-miR-320a-3p, hsa-miR-330-5p, hsa-miR-4446-5p
